GO term: animal organ development
Species: Drosophila melanogaster
Database: Gene Ontology annotations
Description: Development of a tissue or tissues that work together to perform a specific function or functions. Development pertains to the process whose specific outcome is the progression of a structure over time, from its formation to the mature structure. Organs are commonly observed as visibly distinct structures, but may also exist as loosely associated clusters of cells that work together to perform a specific function or functions.
Identifier: GO:0048513
Synonyms: development of an organ; organogenesis
Parent terms: is a animal gross anatomical part developmental process
Child terms with annotated genes: ventral cord development (74); brain development (127); sensory organ development (477); imaginal disc development (580); fat body development (8); heart development (101); muscle organ development (52); gonad development (50); animal organ morphogenesis (747); hematopoietic or lymphoid organ development (43); embryonic organ development (59); proboscis development (6); gland development (136); genitalia development (33); trachea development (23); mesenchyme development (13); Malpighian tubule development (64)
Aspect: biological process
Further genes annotated only to more specific terms: 1106
Evidence codes: IBA biological aspect of ancestor; IEA electronic annotation; IMP mutant phenotype

Genes annotated directly (1):
- LanB1 (LanB1): involved in, IMP PMID:19906841

Genes annotated directly: involved in, IEA (62):
mamo, LanB2, shn, boi, Trl, Ubx, inv, Dscam4, en, salm, lbe, Fit1, InR, Megf8, if, dsd, toy, Dscam3, CG6765, drpr, robo1, HGTX, Dscam2, sdk, scb,
cad, brm, C901, IFT54, bsh, Fit2, pb, Cad88C, CG32121, Dfd, trol, sev, htl, Dll, Pkn, Su(H), btl, fred, eIF2Bdelta, fra, Ten-m, Ten-a, spas, Eph, Cad74A,
CG12236, wb, otk, ihog, Mhc, Creld, Antp, Scr, mys, chinmo, mew, fru

Genes annotated directly: involved in, IBA (5):
CG11085, C15, Fmr1, vn, Sobp
